GO term: transporter complex
Species: Bos taurus
Database: Gene Ontology annotations
Description: A protein complex facilitating transport of molecules (proteins, small molecules, nucleic acids) into, out of or within a cell, or between cells.
Identifier: GO:1990351
Parent terms: is a protein-containing complex
Child terms with annotated genes: transmembrane transporter complex (410); glucose transporter complex (1); peroxisomal importomer complex (2); phospholipid-translocating ATPase complex (11); intermembrane lipid transporter complex (3)
Aspect: cellular component
Further genes annotated only to more specific terms: 425
Evidence codes: IEA electronic annotation

Genes annotated directly (2):
- SLC9A1 (solute carrier family 9 member A1): part of, IEA
- CHP1 (calcineurin like EF-hand protein 1): part of, IEA
